Fracture of lower limb
Homo sapiens, Enrichr library PheWeb 2019

Set type: genes mapped to variants associated with a trait
Resource: http://pheweb.sph.umich.edu/

Genes (9):
AARS1 DNAH17 EVC2 IRX2-DT ST3GAL2 TRHR ZNF561 ZNF812P ZNF846
